microRNA set: sulfotransferase activity
Species: Homo sapiens
Database: miEAA, miRPathDB GO Molecular function mature

microRNAs (1):
hsa-miR-941
